# ON 108600

Organism: Homo sapiens
Source: Probes & Drugs

Targets (5):
- CLK1 (CDC like kinase 1): cellular pActivity 5.22
- CSNK1E (casein kinase 1 epsilon): cellular pActivity 5.36
- DYRK1A (dual specificity tyrosine phosphorylation regulated kinase 1A): cellular pActivity 5.51
- DYRK1B (dual specificity tyrosine phosphorylation regulated kinase 1B): cellular pActivity 5.65
- DYRK2 (dual specificity tyrosine phosphorylation regulated kinase 2): cellular pActivity 5.76
